# insulin receptor signaling pathway (GO:0008286)

Organism: Danio rerio
Source: FishEnrichr library GO Biological Process GeneRIF Predicted zscore
Set type: genes predicted for the term from their co-expression with genes already linked to it

Genes (75):
- agt (angiotensinogen)
- aldh1l1 (aldehyde dehydrogenase 1 family, member L1)
- angptl3 (angiopoietin like 3)
- aqp8a.1 (aquaporin 8a, tandem duplicate 1)
- ar (androgen receptor)
- bmp10 (bone morphogenetic protein 10)
- cat (catalase)
- cav1 (caveolin 1)
- ccbe1 (collagen and calcium binding EGF domains 1)
- ccdc80 (coiled-coil domain containing 80)
- cdo1 (cysteine dioxygenase, type I)
- cldn15lb (claudin 15-like b)
- creb3l2 (cAMP responsive element binding protein 3 like 2)
- crispld2 (cysteine rich secretory protein LCCL domain containing 2)
- cyp27b1 (cytochrome P450 family 27 subfamily B member 1)
- ddit3 (DNA damage inducible transcript 3)
- dio1 (iodothyronine deiodinase 1)
- dio2 (iodothyronine deiodinase 2)
- dpt (dermatopontin)
- egr1 (early growth response 1)
- elovl2 (ELOVL fatty acid elongase 2)
- eng (endoglin)
- epas1b (endothelial PAS domain protein 1b)
- esr2a (estrogen receptor 2a)
- esr2b (estrogen receptor 2b)
- f10 (coagulation factor X)
- fn1b (fibronectin 1b)
- fosab (Fos proto-oncogene, AP-1 transcription factor subunit b)
- fosl2 (FOS like 2, AP-1 transcription factor subunit)
- foxa2 (forkhead box A2)
- foxo1a (forkhead box O1 a)
- foxo4 (forkhead box O4)
- gata4 (GATA binding protein 4)
- ghra (growth hormone receptor a)
- ghrb (growth hormone receptor b)
- gna12a (G protein subunit alpha 12a)
- gpx4a (glutathione peroxidase 4a)
- hamp (hepcidin antimicrobial peptide)
- heg1 (heart development protein with EGF like domains 1)
- hsd17b4 (hydroxysteroid 17-beta dehydrogenase 4)
- hspg2 (heparan sulfate proteoglycan 2)
- igf1 (insulin like growth factor 1)
- igf2b (insulin like growth factor 2b)
- igfbp2a (insulin like growth factor binding protein 2a)
- il4r.1 (interleukin 4 receptor, tandem duplicate 1)
- il6st (interleukin 6 cytokine family signal transduce)
- itgb1a (integrin subunit beta 1a)
- jdp2b (Jun dimerization protein 2b)
- kank3 (KN motif and ankyrin repeat domains 3)
- kdr (kinase insert domain receptor (a type III receptor tyrosine kinase))
- leg1.1 (liver-enriched gene 1, tandem duplicate 1)
- leg1.2 (liver-enriched gene 1, tandem duplicate 2)
- lrp5 (low density lipoprotein receptor-related protein 5)
- ltbp3 (latent transforming growth factor beta binding protein 3)
- met (MET proto-oncogene, receptor tyrosine kinase)
- mmp2 (matrix metallopeptidase 2)
- mul2 (mitochondrial E3 ubiquitin protein ligase 2)
- pdgfrb (platelet-derived growth factor receptor, beta polypeptide)
- rbp4 (retinol binding protein 4, plasma)
- rgs4 (regulator of G protein signaling 4)
- rhoua (ras homolog family member Ua)
- sdc2 (syndecan 2)
- serpine1 (serpin peptidase inhibitor, clade E (nexin, plasminogen activator inhibitor type 1), member 1)
- shbg (sex hormone-binding globulin)
- slc16a7 (solute carrier family 16 member 7)
- slco1d1 (solute carrier organic anion transporter family, member 1D1)
- socs3a (suppressor of cytokine signaling 3a)
- spry4 (sprouty homolog 4 (Drosophila))
- tfa (transferrin-a)
- tfr2 (transferrin receptor 2)
- tgfb1a (transforming growth factor, beta 1a)
- tgfb3 (transforming growth factor, beta 3)
- tm4sf5 (transmembrane 4 L six family member 5)
- tnfrsf1a (tumor necrosis factor receptor superfamily, member 1a)
- vegfaa (vascular endothelial growth factor Aa)
